Organism: Mus musculus
Source: Gene Ontology annotations
Aspect: molecular function
Evidence codes: IBA biological aspect of ancestor; IEA electronic annotation; ISO sequence orthology; ISS sequence or structural similarity

Genes annotated directly (4):
- Rcan3 (regulator of calcineurin 3): enables, IEA; ISO
- Tnnc1: enables, IBA; IEA; ISO
- Tnnt2: enables, ISS; IBA; ISO
- Tnnt3: enables, IBA; ISO

GO term: troponin I binding
Binding to troponin I, the inhibitory subunit of the troponin complex.
Identifier: GO:0031013
Parent terms: is a cytoskeletal protein binding
